PABPC1L2B
Homo sapiens, miEAA, miRTarBase mature

microRNAs (34):
hsa-miR-621, hsa-miR-5196-5p, hsa-miR-6889-5p, hsa-miR-3154, hsa-miR-4306, hsa-miR-6876-5p, hsa-miR-9500, hsa-miR-3125, hsa-miR-4747-5p, hsa-miR-6731-5p, hsa-miR-6770-5p, hsa-miR-3150b-3p, hsa-miR-4476, hsa-miR-6859-5p, hsa-miR-3202, hsa-miR-3916, hsa-miR-4793-3p, hsa-miR-7703, hsa-miR-4644, hsa-miR-4428, hsa-miR-6510-5p, hsa-miR-185-5p, hsa-miR-6880-5p, hsa-miR-3175, hsa-miR-6777-5p,
hsa-miR-4533, hsa-miR-4784, hsa-miR-4639-3p, hsa-miR-6134, hsa-miR-7515, hsa-miR-548p, hsa-miR-8085, hsa-miR-3179, hsa-miR-769-5p
